gga-miR-6591-3p
Gallus gallus, miRDB v6.0

Method: targets predicted by MirTarget, scored from 50 to 100; a score above 80 is most likely real

Predicted targets, score 80 to 90 (6):
STAU1, PIM1, PRDM16, IYD, IGDCC3, CERT1

Predicted targets, score 90 to 100 (2):
HNRNPR, SMAP2

Transcript models since retired from RefSeq, score 80 or more (1):
XM_015297662
